SPINAL CORD DISEASE
Homo sapiens, Enrichr library Jensen DISEASES Experimental 2025

Set type: genes associated with a disease
Resource: http://diseases.jensenlab.org/

Genes (13):
ATF6B, C4A, C4B, CYP21A2, DXO, FKBPL, HLA-DQA1, HLA-DRB1, HLA-DRB5, PPT2, PRRT1, TNXB, WHR1
